CCDC50 (Homo sapiens): relations recorded in curated interaction databases

CCDC50 interacts with ARHGAP19 (IntAct/BioGRID) [PMID 32203420]; ARRDC3 (IntAct/BioGRID) [PMID 32296183]; BICD2 (BioGRID) [PMID 28718761]; BTRC (BioGRID) [PMID 25900982]; CCDC83 (BioGRID) [PMID 33961781]; CFAP141 (BioGRID) [PMID 33961781]; CFTR (IntAct) [PMID 36012204]; EGFR (BioGRID) [PMID 16803894]; EPB41L5 (BioGRID) [PMID 33961781]; ESR1 (IntAct/BioGRID) [PMID 31527615]; EWSR1 (BioGRID) [PMID 24999758]; FADD (IntAct/BioGRID) [PMID 30561431]; FGF9 (BioGRID) [PMID 33961781]; GAPDHS (IntAct/BioGRID) [PMID 28514442, 33961781]; HADHA (BioGRID) [PMID 33961781]; HNRNPA1 (BioGRID) [PMID 32560659]; HSPA1A (BioGRID) [PMID 32687490]; HSPA1B (BioGRID) [PMID 32687490]; HSPA5 (BioGRID) [PMID 36042349]; HSPA7 (BioGRID) [PMID 32687490]; IFIH1 (BioGRID) [PMID 32612200]; IFITM3 (BioGRID) [PMID 34709727]; IGF1R (IntAct/BioGRID) [PMID 35384245]; IL1R2 (BioGRID) [PMID 33961781]; IMPDH2 (BioGRID) [PMID 34079125].
CCDC50 interacts with KCNE3 (BioGRID) [PMID 33961781]; LIMA1 (IntAct/BioGRID) [PMID 26496610]; MAB21L2 (BioGRID) [PMID 33961781]; MAP1LC3B (BioGRID) [PMID 32612200]; MAPK8 (BioGRID) [PMID 33277610]; MAPT (IntAct) [PMID 35063084]; MAVS (BioGRID) [PMID 32612200]; MIB1 (BioGRID) [PMID 31462741]; MYH9 (IntAct/BioGRID) [PMID 26496610]; NAA40 (BioGRID) [PMID 33916271]; NRSN1 (BioGRID) [PMID 33961781]; NUDCD2 (BioGRID) [PMID 32665550]; NUPR1 (BioGRID) [PMID 32780723]; OIP5 (BioGRID) [PMID 33961781]; OTUD7B (IntAct) [PMID 18029035]; PML (BioGRID) [PMID 34795231]; PPIB (IntAct/BioGRID) [PMID 30021884]; RCHY1 (BioGRID) [PMID 33961781]; RIGI (BioGRID) [PMID 32612200]; RIPK1 (IntAct/BioGRID/HPRD) [PMID 1802935, 18029035]; RNF4 (BioGRID) [PMID 29180619]; RNF8 (IntAct/BioGRID) [PMID 32296183]; RPS3A (IntAct/HPRD) [PMID 16169070]; SH3GL1 (IntAct/BioGRID) [PMID 32296183]; SH3RF2 (BioGRID) [PMID 24130170].
CCDC50 interacts with SPDL1 (BioGRID) [PMID 30258100]; SQSTM1 (BioGRID) [PMID 32612200]; STING1 (BioGRID) [PMID 32612200]; TANK (IntAct/BioGRID) [PMID 30561431]; TES (BioGRID) [PMID 28378594]; TNFAIP3 (BioGRID/HPRD) [PMID 18029035]; TRIM67 (BioGRID) [PMID 36215168]; TYW5 (BioGRID) [PMID 35831314]; UBB (IntAct) [PMID 18029035]; UBC (BioGRID) [PMID 18029035, 19285159, 28190767, 32612200]; VIM (BioGRID) [PMID 34079125]; ZNF382 (BioGRID) [PMID 33961781]; ZRANB1 (BioGRID) [PMID 35944360].